Organism: Mus musculus
Source: Enrichr library miRTarBase 2017
Set type: experimentally supported targets of a microRNA
Resource: http://mirtarbase.mbc.nctu.edu.tw/

Genes (127):
Hecw1, Synj2bp, Rnasel, Lrrc71, Tsc22d3, C8ORF48, Csrnp3, Cxcl5, Slc28a3, Mfsd2b, Rai1, Cd28, Gprasp3, Gfod1, KIAA1143, Chek1, Zbtb39, Arl8a, Adpgk, Nfe2l1, Myo7a, Nacc2, Rad51d, Arhgef33, Rsad1,
Loxl3, Twist2, Trhr, Zfp608, Atf7, Atp8b1, Ccdc169, Sytl4, Tbc1d24, Slc8a1, Tmem200a, Gramd1c, Rbbp5, Camsap2, Gabra2, Dennd4a, Tbc1d13, Neu4, Ybey, Alg6, Tigd5, Rassf5, Pofut1, Evi2b, Pdxk,
C1ORF74, Pias1, Fzd3, Prkca, Myt1l, Stard8, Mtf1, Padi2, Nxpe3, Nodal, Slc22a15, St8sia1, Tctn3, Dcdc2a, Tmem236, Stxbp6, Nceh1, Mbd4, Spry1, Glra2, Ca5b, Golt1a, Zc3h12d, Ccpg1, Ttc7,
Unc5c, Arid2, Tacr2, Wbp4, Serpinb10, Fech, Stat1, Septin8, Mapk1, Cysltr1, Fbxl17, Sgms1, Rbm47, Slc39a14, Iars2, Fbxl14, Pirb, Strbp, Grik3, Akap7, Plag1, Pcsk5, Chic1, Rasa2, Slc7a11,
Ddx6, Ogdh, Sort1, Ptprr, Arl15, Tnfsf10, Tead3, Ado, Gtpbp2, Paxbp1, Ythdc2, Txlnb, Ppm1k, Dph6, Tnrc6b, Srgap3, Ccdc138, Nfkbia, Rbm41, Lhfpl3, Ehf, Ly96, Tas1r3, Ints12, Rasal2,
Magec2, Ccna2

Gene set: mmu-miR-466n-3p
